Organism: Saccharomyces cerevisiae
Source: YeastEnrichr library GO Molecular Function 2018
Set type: genes annotated to a Gene Ontology molecular function

Genes (41):
HSP104, SSA2, VPS4, NEW1, MCM7, KAR2, RBK1, SSB2, MSH2, ECM10, PMS1, SSB1, SSE1, HMI1, MLH1, CDC6, MSH6, CDC123, SSA1, ARP2, PGK1, SSA3, CRS1, ORC1, SSQ1,
APT1, MCX1, TDA10, YTA12, DYN1, SSC1, SSZ1, SMC2, SRS2, LHS1, VPS33, APT2, RLI1, SSA4, ORC5, ARP3

Gene list: adenyl ribonucleotide binding (GO:0032559)
